# translation release factor activity

Organism: Homo sapiens
Source: Gene Ontology annotations
Aspect: molecular function
Evidence codes: IBA biological aspect of ancestor; IDA direct assay; IEA electronic annotation; IMP mutant phenotype; TAS traceable author statement

Involved in catalyzing the release of a nascent polypeptide chain from a ribosome.

Genes annotated directly (7):
- MTRF1 (mitochondrial translation release factor 1): enables, TAS PMID:9838146; IEA
- MTRF1L (mitochondrial translation release factor 1 like): enables, IDA PMID:20075246; IEA
- GSPT1 (G1 to S phase transition 1): enables, IMP PMID:15326224; IDA PMID:15987998; IDA PMID:27863242; IBA; 1 more
- GSPT2 (G1 to S phase transition 2): enables, IDA PMID:15987998; IBA; IEA
- ETF1 (eukaryotic translation termination factor 1): enables, TAS PMID:15326224; IDA PMID:26245381; IDA PMID:27863242; IDA PMID:36638793; 3 more
- MTRFR (mitochondrial translation release factor in rescue): enables, IEA
- MRPL58 (mitochondrial ribosomal protein L58): enables, IEA

Complexes and other annotated entities (2):
- ERF1-ERF3 translation release factor complex, GSPT1 variant: enables, IDA PMID:16777602
- ERF1-ERF3 translation release factor complex, GSPT2 variant: enables, IDA PMID:16777602

Identifier: GO:0003747
Parent terms: is a translation termination factor activity
Child terms with annotated genes: translation release factor activity, codon specific (3); translation release factor activity, codon nonspecific (1)
